histone H3T11 kinase activity
Xenopus laevis, Gene Ontology annotations

Catalysis of the reaction: histone H3-threonine (position 11) + ATP = histone H3-phosphothreonine (position 11) + ADP. This reaction is the addition of a phosphate group to the threonine residue at position 11 of histone H3.

Identifier: GO:0035402
Synonyms: histone H3-T11 kinase activity; histone kinase activity (H3-T11 specific); histone threonine kinase activity (H3-T11 specific); histone-threonine kinase activity (H3-T11 specific)
Parent terms: is a protein serine/threonine kinase activity; is a histone H3 kinase activity
Aspect: molecular function
Evidence codes: ISS sequence or structural similarity

Genes annotated directly (1):
- chek1.S (checkpoint kinase 1 S homeolog): enables, ISS
